# prepulse inhibition

Organism: Homo sapiens
Source: miEAA, miRPathDB GO Biological process mature

microRNAs (1):
hsa-miR-29b-3p
